Organism: Homo sapiens
Source: Harmonizome dataset HuGE Navigator Gene-Phenotype Associations
Set type: phenotype
Association: gene-phenotype associations by automated GWAS curation
Measurement: genetic association by text-mining

Genes (29):
ALDH2, CALR, CCND1, DMD, EEF1A1P43, FSTL5, GGH, GSTM1, GSTP1, GSTT1, HLA-E, IFNG, IL10, IL1A, IL1B, IL1RN, IL6, IL6ST, JAK2, MPL, MTHFR, TERC, TERT, TGFB1, TINF2,
TNF, TPMT, TYMS, UGT1A1

Set: Bone Marrow Diseases
